# regulation of axon guidance (GO:1902667)

Organism: Caenorhabditis elegans
Source: WormEnrichr library GO Biological Process AutoRIF
Set type: genes linked to the term through PubMed papers that mention both

Genes (93):
- B0280.11 (Putative tyrosine-protein phosphatase B0280.11)
- cam-1 (Tyrosine-protein kinase receptor cam-1)
- cdk-8 (Cyclin-dependent kinase 8)
- ced-10 (Ras-related protein ced-10)
- ceh-22 (Homeobox domain-containing protein;Homeobox protein ceh-22)
- clec-38 (C-type lectin domain-containing protein 38)
- cwn-1 (Protein Wnt-1)
- cwn-2 (Protein Wnt-2)
- daf-18 (Phosphatidylinositol 3,4,5-trisphosphate 3-phosphatase and dual-specificity protein phosphatase daf-18)
- daf-2 (Insulin-like receptor subunit beta;Protein kinase domain-containing protein;receptor protein-tyrosine kinase)
- dpy-18 (Prolyl 4-hydroxylase subunit alpha-1)
- drag-1 (Repulsive guidance molecule B homolog drag-1)
- efn-4 (Ephrin-4)
- egl-1 (Programmed cell death activator egl-1)
- egl-15 (Myoblast growth factor receptor egl-15;receptor protein-tyrosine kinase)
- egl-20 (Protein Wnt)
- egl-46 (Transcription factor egl-46)
- egl-5 (Homeobox protein egl-5)
- enu-3.1 (ENhancer of Uncoordination)
- F46C5.9 (WD_REPEATS_REGION domain-containing protein)
- fsn-1 (F-box/SPRY domain-containing protein 1)
- glo-4 (X-linked retinitis pigmentosa GTPase regulator homolog)
- glr-1 (Glutamate receptor 1)
- gsa-1 (Guanine nucleotide-binding protein G(s) subunit alpha)
- hal-3 (uncharacterized protein)
- hif-1 (Hypoxia-inducible factor 1;PAS domain-containing protein)
- hlh-17 (Helix-loop-helix protein 17)
- hrg-11.3 (C-type LECtin)
- hse-5 (D-glucuronyl C5-epimerase)
- igdb-2 (Ig-like and fibronectin type-III domain-containing protein 2)
- let-19 (Mediator of RNA polymerase II transcription subunit 13)
- let-23 (Receptor tyrosine-protein kinase let-23;receptor protein-tyrosine kinase)
- let-60 (Ras protein let-60)
- lig-4 (DNA ligase IV)
- lin-12 (lin-12/Notch intracellular domain)
- lin-14 (Protein lin-14)
- lin-15B (Protein lin-15B)
- lin-18 (Inactive tyrosine-protein kinase RYK)
- lin-28 (Protein lin-28)
- lin-45 (Raf homolog serine/threonine-protein kinase)
- mab-20 (Semaphorin-2A)
- mab-5 (Homeobox protein mab-5)
- madd-2 (E3 ubiquitin-protein ligase TRIM9)
- max-1 (PH domain-containing protein)
- mig-2 (Ras-related C3 botulinum toxin substrate 1;Signal recognition particle protein)
- mls-2 (Homeobox protein mls-2)
- mnm-2 (Zinc finger protein mnm-2)
- mom-5 (Protein mom-5)
- mpk-1 (Mitogen-activated protein kinase mpk-1)
- nlg-1 (Carboxylesterase type B domain-containing protein;Neuroligin-1)
- nurf-1 (Bromo domain-containing protein;Bromodomain-containing protein;DDT domain-containing protein;Nucleosome-remodeling factor subunit NURF301;Nucleosome-remodeling factor subunit NURF301-like)
- pha-2 (Homeobox protein HEX homolog pha-2)
- pha-4 (Defective pharyngeal development protein 4)
- plr-1 (putative E3 ubiquitin-protein ligase plr-1)
- plx-1 (Sema domain-containing protein)
- plx-2 (Plexin-2)
- ptp-3 (Tyrosine-protein phosphatase Lar-like;protein-tyrosine-phosphatase)
- ptr-10 (SSD domain-containing protein)
- rab-5 (small monomeric GTPase)
- rbr-2 (Lysine-specific demethylase rbr-2)
- rib-2 (Exostosin-like-3 homolog)
- rig-6 (Contactin rig-6)
- rin-1 (Protein kinase domain-containing protein;Protein sprint;Rab-GAP TBC domain-containing protein;SH2 domain-containing protein;TLDc domain-containing protein;VPS9 domain-containing protein)
- rnf-1 (RING-type domain-containing protein)
- rpm-1 (E3 ubiquitin-protein ligase rpm-1)
- sax-1 (Serine/threonine-protein kinase sax-1)
- sax-3 (Protein sax-3)
- sdn-1 (Syndecan;putative syndecan)
- slt-1 (Slit homolog 1 protein)
- sma-9 (Transcription factor sma-9)
- smp-1 (Sema domain-containing protein;Semaphorin-1A)
- sra-6 (Serpentine receptor class alpha-6)
- srb-6 (Serpentine receptor class beta-6)
- str-2 (Serpentine receptor class r-10)
- unc-115 (Actin-binding lim zn-finger protein limatin involved in axon guidance)
- unc-129 (BMP-like protein unc-129)
- unc-130 (Forkhead box protein unc-130)
- unc-14 (RUN domain-containing protein)
- unc-31 (Calcium-dependent secretion activator)
- unc-34 (VASP tetramerization domain-containing protein;VASP_tetra domain-containing protein;WH1 domain-containing protein)
- unc-40 (Netrin receptor unc-40)
- unc-42 (Homeobox protein unc-42)
- unc-43 (Calcium/calmodulin-dependent protein kinase II association-domain domain-containing protein;Calcium/calmodulin-dependent protein kinase type II)
- unc-5 (Netrin receptor unc-5)
- unc-51 (Serine/threonine-protein kinase unc-51)
- unc-52 (Basement membrane proteoglycan;Basement membrane-specific heparan sulfate proteoglycan core protein;Ig-like domain-containing protein)
- unc-53 (Adapter protein unc-53;Calponin-homology (CH) domain-containing protein)
- unc-6 (Netrin unc-6)
- unc-73 (CRAL-TRIO domain-containing protein;DH domain-containing protein;Rho guanine nucleotide exchange factor 26;Triple functional domain protein)
- vab-1 (Ephrin receptor 1)
- vab-3 (Paired box protein 6 homolog)
- vab-8 (Kinesin-like protein vab-8)
- wsp-1 (CRIB domain-containing protein)
